EP300 (EP300 lysine acetyltransferase) (part 2 of 5)
Homo sapiens, TFLink, small- and large-scale evidence

Targets, continued:
SERPINC1, MORN4, CYP1B1, RDH12, STK17B, SUPV3L1, EIF5, LPA, PTPN22, ZNF788P, GGT1, GPR83, UGT1A5, PNPLA1, NUBP1, C1QTNF1, ARFIP1, FAM162A, OSBPL7, SP1, NCEH1, TMC5, IGSF6, LIF, CSNK1G1,
DALRD3, SETBP1, OCRL, BMF, TSPYL2, ADGRG6, ADCY5, MAP1LC3B, ALKBH8, ATP5MC1, RHAG, B3GNT5, MS4A15, CCDC148, WARS2, SNRPB, UTS2R, HOMER1, PDGFRB, EFHC1, NME9, KRTAP4-5, TRIM59, ADRA1A, KBTBD4,
CDH15, BTRC, OR9Q1, BLOC1S6, BICC1, PPP1R8, KRT16, TRIL, FAXC, POU3F1, EEF1B2, KCNK12, OTOP3, LMOD2, PRKRIP1, GADD45B, SCAMP5, SENP1, CDK5RAP3, DNTTIP2, NOTUM, CCR6, VTCN1, FOXP2, SHANK2,
SLC7A2, CABLES1, HPGD, PTP4A3, MRPS33, EEF1G, VARS1, SLC43A3, PTPN4, EIF1, PET117, EIF2B5, TVP23C, VWCE, TSPAN6, RPS14, RFC5, RALYL, MELTF, LY96, CFAP20, CTSO, OAS2, CRISPLD2, TMEM185A,
KDM5B, CDC45, TMED6, EGFL8, ZNF488, TMEM123, CILK1, VPS35L, NDUFB7, SERBP1, HDAC5, CHST8, SLC46A3, PHF20L1, TMC7, SNAP23, CCL19, MZT1, RAB25, MYCBPAP, EXTL2, LRRC26, DNAJC25-GNG10, NPSR1, HS3ST6,
MAPK10, YIF1A, CLTC, BBS4, RAB11B, CHN2, ARMS2, NR2F2, MRPL27, SCYL2, MTFR1, ZSCAN22, LONRF2, DYNC2I2, EFEMP1, RABGAP1L, SBK1, IFI30, GNAQ, MISO1, HK2, PHRF1, HLCS, ACBD5, HIC1,
ZMYND15, PRG2, FLRT3, ADRM1, ZSCAN32, CFAP157, ADAMTS1, TCF7L1, HIPK3, CARD9, ARHGAP33, H2BC9, ZNF569, NOMO1, RDX, COL24A1, MAN1B1, DSCR8, ZNF268, OR51J1, RD3L, EMP2, GLYATL1, TCAF2C, TET1,
GPBAR1, COL4A6, SLC7A8, IFI6, HMGCR, ZWILCH, NUP62CL, GUCY1A1, PARP3, POU5F2, ZBTB39, CCL14, MCM10, KRTAP19-7, ART4, CLYBL, BIVM-ERCC5, PRR19, SHE, SF3A2, OXA1L, SH3BGR, GPHB5, SYTL2, SPSB3,
APBA2, RGS3, HNRNPDL, DRC11, NUCB1, PVRIG, LHFPL4, CDNF, IFT46, KXD1, SAP18, PPP4R3A, TTLL5, SEMA3D, AGAP3, GJD2, LRP3, DSP, PCDHGA5, TAAR2, ZNF391, FAM229B, GVQW3, STUM, RAB37,
USP37, DDRGK1, DHX40, RRP9, PROCA1, KDF1, PDE2A, PACSIN2, SERHL2, SGMS1, TMEM170B, CCN5, ACOX1, CAVIN1, THNSL1, EIF2S1, F12, MTMR3, CLDN7, TMEM254, SNTB1, OSBP2, GIT1, ZNF283, RNF38,
GIMAP7, CYBRD1, DBI, P2RY11, IGFBP2, JPT1, FAM120AOS, CFAP68, YTHDF1, PACSIN1, DST, TFPI, PDLIM1, ANGPTL8, PRSS8, BIK, ZNG1B, GNG13, IFNA1, HGH1, HLA-DRB1, GRM4, ZNF30, FOXC1, MARK2,
BGLAP, SULT1A2, CDS2, NDUFC1, GRK6, LYPD4, APEX1, PPP1R26, RPS25, TBC1D10A, TRIP4, ARFGEF2, TNS4, MSS51, ANKUB1, NPIPB2, HIPK1, FGD4, PRMT8, CHMP1A, QNG1, NOL3, KCNQ4, BROX, METAP1,
CTSW, OR2A14, SORT1, YIPF1, CENATAC, ZFX, LAMP2, SLC43A2, KRTAP4-4, CKMT2, PAPOLB, KAAG1, RIPK4, RPLP2, SPIN4, KIF15, WARS1, TES, DIP2B, ATP1A4, BLK, SSC5D, APOLD1, SLC36A1, LETMD1,
PSCA, IL17RD, EI24, RFX7, YIPF7, C1QTNF7, FOXK1, GABPA, FXYD3, ACBD7, SGSM2, HCRTR1, SLC67A2, NOP16, SERPINB1, RTN4IP1, DENND10, ASH1L, CDC42BPG, COMMD7, C1QTNF4, EML4, LAMP5, ITGB6, REN,
SLC38A12, ANAPC7, ATAD2, UFL1, TMEM64, GPCPD1, FGF20, G6PC2, MGMT, ARID3A, TRBV6-8, ATP6V1C2, ZNF14, ACER1, TOP3B, POLR3C, HILPDA, SPIB, SLC13A1, XPO6, MC4R, PFDN6, RBM45, DVL3, LBP,
SETD1B, CCDC120, CLTA, DDX59, TTC34, SLC35A1, NAA16, CBR1, MAB21L3, CNTROB, MAGIX, ZSCAN4, GGA3, GFOD2, NOMO3, YPEL1, PDE1B, FGF21, TAX1BP1, KISS1R, PHOSPHO2, GCH1, DUSP15, LZTR1, PATZ1,
SGO1, POLI, CSPG5, DCLRE1B, RFPL3, SLC9C1, KLF5, GPR148, KLHL4, CCDC121, TMEM209, SRSF8, STMN1, TCAP, RILP, SELENOF, RCOR2, ECT2, ITLN2, H1-3, SHC3, HAL, CHSY1, ELAVL4, RNF43,
CERK, CNTN1, JAML, SUGP1, RIMKLA, ZNF467, DTNB, VGLL3, TC2N, SMNDC1, TOPORS, TLX1, DIRAS3, TMEM126B, GEMIN4, CWH43, ATP6V1B1, UBQLN2, CEP20, TMEM70, KCNMB4, CRYBA1, SDC2, HPD, KIF9,
UTY, NSL1, SHMT2, TAB2, SLC41A2, SH3PXD2B, RPTOR, POLDIP3, UBASH3A, SRRM1, PTPA, SHTN1, CCDC163, HERPUD2, IQCJ, BPNT2, TMCO5A, DDO, MAML2, MLEC, CYFIP1, OR52W1, SLC28A2, SIRT2, KBTBD13,
C4orf54, EIF4A2, CALCA, MAP2K5, CEP97, RAD21, AGRN, BARX2, TAF2, GSPT1, FAM3D, CIT, NWD2, ADI1, PRR5L, SLC25A12, COL12A1, CAMSAP3, GPR75, TYK2, RIOX1, SEC31B, SPNS3, IGSF5, ZYX,
ZNF3, C16orf46, PANK2, RBM15B, VTN, DLG5, MOV10L1, LNX2, KLHL15, CCDC33, ZNF285, XRCC3, ASH2L, C1orf185, HLA-DOA, TMEM260, KLRD1, TCTA, NCMAP, TRGJP, BCAP31, ZC3H12A, ENTPD1, BBS9, VPS13C,
IGKV2D-40, NBDY, CCDC18, ABCA13, NKX3-2, CHRDL2, KDM2A, TEKTIP1, DEXI, PIAS1, C1orf159, TP53I11, CCT8, ZDHHC13, STK11IP, CCDC190, UGCG, ITGBL1, MEFV, RPL13, SCRN2, ACAT2, AHDC1, MINAR1, SPON1,
SYS1, NLRP11, SLC25A19, RFESD, NKX2-4, DDX17, GPR65, HMGCS2, CACTIN, PAX5, CEP112, SKA2, FLACC1, KANK2, PRSS21, ANKRD63, TRBV6-7, RRAGD, CDHR3, ANKEF1, AKIP1, ERF, HERC4, WNT9B, DIMT1,
PDRG1, SFMBT1, LRRN1, PPP4R4, VSIR, ITGA1, GOLT1B, LRATD2, MGP, DMKN, PLEKHA8, AURKC, GALT, LMNTD1, CFP, GPAT4, SPNS1, TRIM11, RFX3, TRAPPC6A, SCN3A, TRAJ13, ZNF532, SLC35F5, MAX,
PCNA, DUSP23, ZNF730, EIF3A, TMEM11, HENMT1, MED13L, ZNF512, TMEM101, TRBJ2-4, SERTAD2, PAFAH1B3, DIO2, SH3PXD2A, APCDD1, KCNA10, NUBPL, ERICH6B, STOML1, TOR1B, TMTC3, SERPINI2, KDM3A, POU2AF3, ZNF347,
SFTPD, C9, AACS, NBPF12, CDX4, IL17C, RNASE2, PNMA5, HTR1B, DRG2, TMSB4X, DMAP1, DCTD, ZNF667, LRRC73, ZBTB34, RASGRP2, CNOT10, TXNRD2, TTYH1, ACR, SPRING, SCYGR1, PBDC1, TNFRSF13C,
GDI1, RAB15, HDDC3, PRICKLE2, UBA6, WSCD1, RIBC1, LGALS3, TPP2, CETN1, ABCC4, SAMM50, UTF1, ADPRHL1, PIK3C2G, CNGA3, SDC4, GPR18, EPB41L4B, ANGPTL2, ZNF708, MRPS30, TRAV41, ROCK2, RBM47,
RSPH3, GPT, AAMP, DEF8, ZHX2, MON1B, MOSMO, CRB1, KLK10, KRT80, ATPAF1, CAMK1, LGALS1, C1GALT1C1, IL16, SLC47A1, RPL29, ZNF649, SYT17, NEK3, DDX11, RASSF3, ZMAT3, PROSER2, CSH2,
RGL1, LAMA5, CLK3, PSMD8, COL6A1, IKBKG, NPFFR2, PLEKHG4B, PPP4C, DVL1, PSMD1, NLRP12, MKKS, IFITM1, MAP3K21, APC, GARIN5A, TMEM78, ATP6V1G2-DDX39B, ATG4D, RNF115, GLDN, HAPLN3, FBXL22, SIGLEC6,
HBA1, ATG3, EVC2, ARID5A, MYO19, EFNB3, SEC22C, TDH, CDH10, TANK, TECPR2, ZNF428, CORO2A, SCAF4, RNASEH2C, TMEM69, OR8S1, NLRC4, RAB23, ZC3HAV1L, CPE, PGBD1, ANKRD28, PTPRZ1, CRYGD,
CELSR1, FANK1, AGFG2, SKIL, LPAR4, ANXA8L1, NDST1, XAF1, DUSP6, GNG11, SREK1, FAM220A, SGIP1, TBR1, PCP4, COMMD5, ABHD14B, FARSB, FANCC, CTNNB1, POLR2E, RARRES1, RGS12, ZNF513, RUMY1,
C11orf86, PRSS22, KRTAP10-5, FUT8, ASGR1, RALB, FBXO9, USP43, CEBPD, SAXO4, DPY30, TIGD2, SLC25A20, MKRN1, COL6A3, KRT27, ST6GAL2, SHISA9, ING5, DPEP2, HGS, LSM5, CPSF4, IQCK, TAF1B,
RHOJ, SLC29A2, TEX2, UCKL1, MAP6, RASAL2, RAI14, TTC22, TBCB, BLVRA, ADORA2A, TSLIG2, ZNF90, NUP88, AGK, LHFPL2, BORA, NEDD4, RIT1, GRIN2C, WSCD2, CRYL1, IGFBP4, NUBP2, BEST3,
DTX2, NANOG, RAD50, SLC6A12, RIMS3, WWC1, CUL5, KCNN3, SCNM1, SLC61A1, TMLHE, SMIM19, TRBV6-1, SV2B, IL18BP, HYCC2, TAFA2, GUCY2C, C11orf71, EMG1, COQ8B, ASL, GPER1, CYP46A1, TNFRSF11B,
SFSWAP, EOGT, TBCD, TGFBRAP1, TMEM258, CFAP99, BICRAL, GGT7, GSK3B, PLXNA2, SPZ1, DNAJC24, TRAF3IP3, ZXDA, FLYWCH2, PIK3R5, INAVA, HHEX, PDP1, YIPF6, ALG8, ING4, CCNYL1, CXCL1, EMILIN2,
YBX1, LYRM7, CHST11, ARSJ, ACACA, NRDE2, CBFB, IFNL4, RALGAPB, NID2, PLK4, ORC1, CALHM2, PPP1R7, DAO, METTL8, DOCK5, NBEA, GPX1, KIDINS220, LY6G5C, RAC1, PDGFB, ST3GAL5, INAFM1,
CDC73, ST8SIA5, RPSA, NRARP, COMMD4, DOLPP1, SHPK, TBC1D14, AHCYL2, ZFP91, TRIM63, CDK2AP1, TP53INP2, MTHFD1L, SULT2A1, DNAJC11, SLC30A4, UBL5, CPNE8, TECR, SUCLA2, SNTG1, CAV2, MYOM1, GAGE10,
SLC30A5, YOD1, SLC4A3, FREM2, C11orf21, BRD8, ZFP57, LHX3, GID4, LRRC32, MYCL, CPEB1, TMEM79, FBXO6, VAMP4, AIRIM, KLF9, H3C1, KANSL3, RO60, COX6A1, OR10H5, TMEM196, PICK1, HAND1,
IZUMO4, MOB3C, RXRB, AKR1B1, TNFRSF19, CASP7, TSPAN14, NR1H2, CABP4, TMEM60, AP4S1, GJC2, SCRG1, IL17REL, DLL4, TZMP1, CDC5L, HMGN4, RPL37, OAS3, GRM7, NTRK2, GRB2, STAM, UBR2,
HCAR2, MCM6, RRH, GPC4, ARHGAP44, ACOT1, SESN1, RAB5A, GLT8D2, ARL6IP6, IQCF3, SIRT5, NOP56, NOS1, GPR141, RNF146, GNGT2, TANC2, VXN, PLEKHD1, PIGK, TUBB4A, TTL, RPS4Y1, KCTD5,
TMEM232, ZNF862, RRM2B, WNT2B, SLC6A19, IER3IP1, CRYBG3, HS3ST3A1, DENND6B, CCDC74A, MFSD2B, RARS2, SELPLG, DHFR2, MEI4, ELSPBP1, GUCA1B, TOGARAM1, PTP4A2, ARRDC1, SUMF2, MEF2C, EIF4E3, NRROS, ARL14,
CLN8, ZFP69B, C1orf174, UQCR10, UBE2Q2, ZSWIM2, POLR1B, SMC3, WDR7, ECI2, TEX26, NR1D1, ACER3, MPHOSPH8, SDHD, BIRC5, ZNF578, CDC34, RPN2, GCSH, NEMF, CASP9, TEAD2, RNF227, DNAH3,
APLNR, BBIP1, CCPG1, B4GALT4, IRAK1BP1, MFSD6, RNF25, KRT75, CD58, SELENOV, FHDC1, RNH1, DHRS3, VCAN, MVD, ZNF644, ZNF639, NLGN2, PHF11, EXO5, UBA7, MAGEH1, HSP90B1, WDR73, WDR62,
RAET1G, LEF1, LAIR1, UBQLN1, UBR1, NOTCH3, ZBTB7A, AQP3, ATP6V1D, LELP1, MARK4, WDR90, CCDC196, PKP2, CORT, RDH10, PYCR3, UBB, NDUFAF5, RSPO3, WDR45, WDSUB1, HNRNPL, TASOR, CHODL,
EXT2, KLK2, KIF25, PRSS2, FOSB, SSTR2, EN2, SSR4, ACAA1, MIMS2, AKAP7, GXYLT1, CD320, KCNC1, MYRF, IRAK3, CLDN22, ZNF462, EIPR1, CDC50A, PNPT1, PIH1D1, UGGT2, EMCN, ZC3H10,
CFAP298, UBE3C, TAF1A, RAC3, FAM204A, CDCA7, POMP, TIMM17A, ZNF625-ZNF20, ANLN, SLITRK2, HOXC4, CA14, PHEX, ABI3, TIMCC, MMAA, ITGAE, AMBRA1, STX8, DYNLT2, TTN, SLC35C1, ASB4, USP21,
TRDN, HLA-DPA1, ARL11, STAT1, CHGB, PRR35, CRACR2A, FGFBP2, THAP1, TBCCD1, TMEM54, SLITRK4, PPIE, OSR1, SF3A1, SPACA3, KLHL1, NRIP1, CD226, ZNF579, KLHL2, AMD1, AIP, IGKV3-20, NDUFS4,
ITM2C, XRCC4, MYO5A, PTX3, KLK4, NSG2, MYL4, LRP10, CCL5, SSBP4, PLIN2, GPR17, SLC38A2, ACE, RPRD1B, POLR3A, MIER3, NT5DC1, MYO10, RIT2, DRC1, TTYH3, ZNF292, CD302, MPP3,
ZC3H7A, CPSF4L, CIROP, DNAJB13, PHKG2, INPP1, L3MBTL3, CCND1, ULK4, C6orf132, UGT2B28, FAT2, SLC5A3, ERRFI1, TRMT2A, MRM2, HTT, ATP6V0D1, CLEC1A, C3, FCER1A, PIM2, POLR2C, C19orf84, GRK5,
NF1, TMEM47, ACSF3, SRP14, GZMH, ME2, KRTAP2-4, ETNPPL, TPRG1L, SUN5, LRAT, GABRD, PI3, HYKK, OVCA2, MBD5, LY6G6C, NFXL1, POU3F2, SKIC2, METAP2, RGS6, NIFK, MAU2, CCDC198,
INSL6, IRF9, RTN2, MLLT11, TFDP2, JMJD8, CLIC2, DEFA1, CLCN2, AGBL4, CLPTM1, SLC17A8, TOR1A, NRIP3, DDIT3, CD248, RPS23, DNAAF1, TYSND1, IL3RA, NUSAP1, USP9X, FAM131A, SLC17A9, MITF,
PLAAT3, ISLR, FAM90A1, CST9L, A1CF, MIR9-1HG, PPM1J, CDH12, OCA2, RPP40, GTF2H1, CAPZA1, SLC14A2, ADCYAP1, NEB, DIPK1C, PTBP2, SEC61G, GLRX3, BOD1, PCDHA11, RYR1, DNAJC22, NIPA2, CISD3,
YDJC, HSD17B2, GPR135, SLC38A11, POLR2J3, ADAM23, ZHX3, ZNF705EP, SIK2, PAN2, MXRA7, NEFL, WIPF3, IFT56, PLA2R1, GFRA3, PPIB, KRT23, TPST1, NFAM1, TBC1D23, GPR143, ZFP90, SYCN, SNRNP27,
BATF, TFAP2D, MCFD2, MED13, WFDC1, KCNK17, MTERF4, TNIP2, SYCP1, CCER2, LPAR5, PLXNC1, ZC3H6, GRIA2, RPS8, FICD, NPRL2, TRAJ56, C1QL2, TTC3, BAAT, ATP8B1, ORMDL2, TRO, TXNDC12,
TXNDC16, NAA15, RANBP17, BRD7, ZNF503, NUP54, RIPK2, RD3, SMIM12, SH2B2, ELOVL7, H2BC13, RNF139, CDC37L1, KANTR, CTSF, SLC20A1, TGM7, PHYH, NUP214, BRIX1, WWP2, FAM156A, UNC119B, EMB,
PDZD2, IGSF23, FERMT1, ABHD17A, CENPF, DPP3, HNF4G, SYNRG, IFT81, TBX21, PLEKHA4, ZFP36L2, TRAJ6, TEFM, SLC71A3P, ATP1A2, PRDM8, CIC, SRP54, PLK1, MMP26, PCDH8, UQCC6, PPP1R37, DTWD1,
PRSS16, FAM221B, ADAMTS16, MID1IP1, CCR9, SETD4, SLCO4A1, SBF2, LOC441493, CCNE1, DGKH, MCRIP1, BNIPL, ADNP2, TMEM255B, LHFPL3, CDK5RAP2, TINF2, SLC25A29, SEPHS2, TTC8, LPIN3, DENND3, BIN1, PANO1,
VPS25, NFYC, PNLDC1, ISL2, TBC1D13, ADRB3, BCAS4, MYOZ1, C1QL1, GTPBP3, OPRK1, PPIH, KCTD12, TMEM41A, EXOC3, SFTA2, SDCBP2, SYT12, PAPPA, TWSG1, ICE1, UTP3, TCF21, CRKL, DKKL1,
EMC9, GPC3, RGS1, PGLS, RFNG, ZNF12, DPYSL2, ZSCAN21, RPL7, RAD23B, FNDC9, SLC22A2, PGR, ING3, ZAR1, FBXO10, GALNT4, PARD3B, SKOR1, DARS1, ANKRD10, NEIL2, VPS13D, DYRK4, CEMP1,
SUMF1, PKD2L1, ANKH, TTLL7, AKAIN1, TMBIM4, MARCHF4, MIB1, SOX18, MMS22L, COA7, CPLX2, SKP1, PODN, CEP15, GTF2E2, DESI1, WTAP, CLHC1, ZNF140, PGLYRP2, TDRD12, CDIP1, ATG4C, BASP1,
TMEM231, RCSD1, KLHL18, ARL1, KLRG1, SLIT2, PCYT1A, IFRD1, SGF29, C14orf119, ORC3, TIGD3, LMX1B, SDF4, CA13, MYT1, AQR, CCDC167, TENT4B, MRPL50, FAN1, MDH1B, IGSF9B, PON1, ST7L,
TNNI2, HEATR3, PIK3CG, JMJD1C, XPNPEP3, CHMP4A, TNMD, DDX3X, TMC8, PANK1, POGLUT3, H2AC14, DPPA2, TPTE, ABCG1, SLC38A4, RAB9B, ELOA, SLC25A22, TBX22, HERC5, EBPL, TRGV5, ALG2, PROSER1,
IRX2-DT, ACTR1A, DLX2, FNBP1L, MUC20, CA2, LEO1, HEY2, FCMR, POM121L2, SLC27A2, ZNF260, OVGP1, PRKD2, ZNF107, DES, CHERP, OR10A2, ST8SIA4, NPM3, HNRNPH3, ONECUT2, IL13, AGPS, SLC44A4,
ZMYM3, ADGRE2, ZNF628, TMEM38A, ANKRD49, MRPL52, MALRD1, GGTLC2, UBR4, RBP3, BCAM, ACBD3, KRTAP5-7, MRPS11, AGR3, SIL1, NTSR1, SDR42E1, SETD5, CSTF1, RTN1, NPC1L1, ZP1, CLEC2D, KLRC4,
CEACAM16, IFI44, BTBD1, ATAD2B, POLR1G, TMEM82, SRGAP1, SMUG1, HVCN1, NUP43, RBM22, COX6B2, RASD1, GOLGA5, MAMSTR, BEX2, ENY2, JHY, UBE2R2, PNLIPRP2, FAM222B, SPATA22, NOSTRIN, ASXL3, IK,
EPC1, HSD17B6, KCNK2, VPS37C, TTC24, CHCHD10, PGPEP1L, HMBOX1, DNAJC4, CFAP52, GPR101, TRBJ2-6, ARL5C, MYO1C, AURKA, LSM12, DLX6, SLC25A5, DTX1, TMEM35A, WWOX, FLNC, ETFBKMT, SPATA24, MT-ND6,
DMAC2, PIM1, SEC16A, KY, APMAP, SPATA7, CNN1, BORCS8, TCL1B, SLC39A4, CTDSP2, PSME1, XIRP2, MRPS25, HLTF, ANKRD29, WDR36, CHLSN, CRTAP, GPSM2, PERCC1, CTNNA2, INTS6L, LSM8, CEBPZ,
ERO1B, ACAD9, C19orf44, GNAZ, DKFZp434P228, RAC2, DCAF7, MFSD6L, SMTN, CXCL13, CLDN19, FAAP20, NCOR2, SELENOO, RAB4B, GJB4, IPPK, LAMTOR1, GPR137C, IGHV2-70, ADAM32, FAHD2B, TAF15, SLC9A9, PGBD4,
MTCL2, FGFRL1, SYT15, FBXO5, PTOV1, ST3GAL1, TMEM80, TRIB2, TASOR2, HHIP, PTPMT1, LRRC4C, F5, RBM23, KIAA0408, CNMD, SUSD6, GDF1, CENPP, GBP4, IGLJ5, CACNA2D2, IFI27L1, CLIC3, C10orf90,
ZNF845, MGA, NPDC1, GBP2, EXTL3, PKHD1L1, BIRC7, BNC2, PAX3, ARFRP1, BRD3OS, TBX4, SELENOS, ROCK1, ERICH5, TMEM116, USP15, MAD2L1, ADAM12, ROBO2, ADAP1, GRHL2, WDR5, INMT-MINDY4, MRPL11,
CHD1, CA12, CTSC, SLF1, NNMT, PTCRA, BRMS1, ARMC9, SLC22A5, ALOX12B, RACGAP1, STK3, NUDT11, SMS, IDO2, SALL2, MYLK3, GAD1, KNCN, HOXA13, LSM1, MCF2L, ARF1, KRT36, SMOX,
RABIF, ZNF25, ZGLP1, APPL1, CLMN, MST1R, DBNDD2, PRDM4, NDUFA10, LIX1, IL11, PRF1, ZEB2, IRAK2, ZFP69, STX7, SNRPD1, HPS5, IGLV8-61, BCS1L, THSD1, PLAAT5, CTPS1, CCR10, SCGB2B2,
COG5, OGA, OR11H6, ZNF816, ZNF414, PARVG, SGTA, DRD4, ATRAID, TMEM145, CSNK1G3, TXNRD3, PRKAG1, RELB, SLC19A1, VPS37B, SGCZ, EMC3, GAPDH, ZKSCAN5, MFAP3L, PRKG1, AFP, PHF10, LNPK,
TMEM94, JADE1, VCPKMT, IL40, GATA3, NDUFC2, EIF4A1, BCO1, SYNDIG1, NDUFS8, ASB6, MGAM, CLEC2L, RCE1, GAL3ST4, PRR14L, ARHGEF4, TSPYL4, COL4A4, MMADHC, DLL3, CARMIL3, EXOC5, MBD3L1, HOOK2,
KCNJ2, CDH9, MAP4K1, RFT1, SMPD2, ADAMTSL3, MUC7, SMCHD1, MYO15B, PCNX3, PSIP1, PASK, DUT, DDX21, SLFN13, TCTN2, WDR4, MID2, STRADB, ADAMTS6, TSPO, RPL24, POMT1, NPY1R, OR56B1,
SMURF1, STEEP1, LEMD3, LCE3A, GEMIN5, AMZ2, OR4D9, ACRBP, ZNF17, CATSPERT, CLPS, KRT18, PRDM9, THOC3, GNAI1, GLYCTK, ZNF510, NAT1, DIPK1B, VCPIP1, TTLL9, ZMIZ2, TEX22, TAF9B, ZDBF2,
HEYL, GBX2, SCAMP2, PCDHB3, FOXI3, KRTAP9-3, CGAS, ANKRD33, HS3ST2, RBM17, PPP2R5E, ATPAF2, MRPL17, IVL, NME8, OR5BS1, DNASE2, AMIGO1, CHTF18, CAPN7, KMT2E, PKD1L2, ABLIM3, EP400, GRIA4,
AZIN2, TFF3, DELEC1, RASA2, VSTM2L, STC2, FAM107A, CNTNAP3B, SDC3, CLDN11, FZD9, SAXO6, B3GAT2, KCNA1, FBLL1, RPS29, DDX46, ADPRS, ANGEL1, ERBB2, TRAJ41, FABP1, SPINK2, SLC25A34, PTN,
DTX3, CDIN1, GON4L, TMEM125, ZNF526, CEP63, EDDM3A, TRAV6, DDAH1, TRBV6-5, GAREM1, SCGB1A1, ZNF548, PPP1CB, ZNF354B, GALM, SLIRP, SORCS1, NCCRP1, PCSK5, STARD8, SLC8A3, SLC2A14, RUNDC1, SLC68A1,
SH2D4B, TRAV2, ATP5MJ, GNAT3, PGF, ITPRIP, CAMKMT, AFMID, PLK2, SLC9D1, CHRNA3, CBY1, PPP6C, ZNF143, SNX29, LILRB4, POLD1, DDX6, CLIP1, ATP5MF-PTCD1, C5orf15, SLCO3A1, PLEC, AAMDC, ROM1,
SLC44A2, AMER1, CENPH, DPY19L2, PLA2G2F, ITSN1, HMGN5, SLPI, LMNB2, BLOC1S4, LRWD1, PARP15, CXXC1, GSTO1, PRKAA2, FAM50A, SUMO2, EIF2A, CHST15, GOLGA7B, MRAS, ZNF525, ZBED3, AP1M1, ATMIN,
TNNI3, LIPN, FRK, TCEA3, VPS13B, PAK6, MAP4K2, TRMT1, MSX2, TCN2, PSMD3, PUS10, NFIL3, DUSP19, XPOT, TMEM230, ARL10, ACLY, MMD, CHID1, ELL, BANK1, RSAD1, PHACTR2, TRAJ14,
CCDC28A-AS1, ZNF627, LRRC15, ZNRF3, STING1, MTMR7, NDST3, TMOD1, MOV10, C6orf120, RPL19, SP140L, WFDC2, HDAC1, ANK1, SHISAL1, MYRIP, KAT5, CES1, MMP10, KITLG, CCT2, LIM2, KRT33B, PLEKHG7,
YIPF3, TMEM41B, RCAN2, KANK3, CLDN20, SSH3, PVALEF, CTTN, RPS6KA1, SYT3, BMPR2, SPACA7, CARD16, PRPF4, HSD11B1, H2AC4, GPN2, AQP5, RIPOR2, TSPAN19, VPS26B, BZW2, KLHL38, PIERCE1, KCNJ10,
TUBGCP2, FERMT2, SFXN3, PRXL2B, RABGEF1, NR2C2AP, EPHX1, SLC7A7, LRRC8E, MRPL36, RAD51D, COPS3, SLC27A6, AMIGO2, NDP, TMEM129, TWNK, ZNF618, LATS1, RBM28, CRYGS, GGCT, LAMC2, PIP4P1, PLIN3,
TEAD3, CWC22, NOTCH2NLA, PAIP2, CHRD, PRPS2, TPM2, SV2A, MNAT1, EIF2B4, MPLKIP, HOMEZ, PCDH12, PPCDC, TSPYL5, SPATA25, MAP2K3, SHROOM1, HAO1, AHSA2P, PLXND1, PMM1, FUT7, MLF2, GPM6B,
RSBN1L, PABPC4L, ZNF225, DNAJC18, BMP3, TTK, TRA2B, RUNDC3B, P2RY12, DNAJA1, CFAP36, CEP126, NUDT16, PTPN7, ABHD14A, HLX, KRT7, BNIP3L, DRD1, SLC35G2, ZC3H7B, OR13J1, PHB2, CTNNBIP1, CCNQ,
AVP, SNRPA, RAVER2, ULBP3, SLC25A35, AKAP11, ATP10B, DGKK, SCN3B, CASTOR2, OPRD1, SUSD4, HCN4, KLHL11, RNF224, OPA3, TNFRSF10D, MRPL49, IDH1, CCN6, GALNT5, CBLN3, MACF1, CEP85, HOXB7,
MB21D2, SNRNP25, OR51Q1, LLPH, ZNF83, POMZP3, CMTM2, TLE2, TEK, TGM4, BORCS7, ACY1, PDZRN4, TAC3, MAP2K7, ZNF486, ZNF573, ODAD3, CTSG, ARF4, PTMA, EFCAB9, CBR3, BCHE, GABARAP,
ATOSA, MRPS16, GPR119, PPP1R3D, MAZ, PIGA, GOLGA8M, DEFB135, WNK4, IRAK1, SDK2, SPCS1, PPIG, NDUFAF1, METTL2A, SART3, SLC7A6OS, RAD17, SMIM26, DCLK2, USP27X, CFAP43, STAT5A, PHC3, LASP1,
ASPG, PPP1CA, PCSK2, ICE2, RNF122, KRTAP24-1, PAK2, F7, EML1, TRAJ48, BRICD5, ZSCAN30, KLHL25, ASDURF, CD83, KBTBD8, CCNA1, FBXL18, PRKCQ, DRC11L, SCAI, SRR, GCNT2, PDCD5, EBP,
TAMALIN, TMEM132C, SLC25A51, ZBTB46, TUBA8, PPP1R12C, GALNT14, PPP2R2D, SCPEP1, FOXO4, GLYAT, SWT1, FBXL14, CD300A, ABHD8, B4GALT5, MAST4, CYSLTR2, MASP1, RAB24, DAZAP2, STAG2, THOC5, LZTS3, MRPL9,
H2BC4, DLST, GNPAT, ERI1, PREPL, CHRND, XIAP, RGS22, CYSLTR1, TCHHL1, SLFNL1, UNC80, SLC25A13, PLAA, TBX2, TAAR6, SEPTIN7, CFAP221, AFAP1L1, MIS12, UVRAG, CCDC34, RAB5C, CELA2B, COL9A3,
TAOK3, MBTPS1, MAGI3, TIMM8A, PPY, ALG9, TFB2M, LAMA1, ECD, GJB5, CELF3, ZNF804A, EZH2, DTYMK, TCF3, COPZ2, CC2D2B, MTA1, MRPL18, EHD4, ADGRB1, EPB41L5, CAV1, TSTD1, PUSL1,
MRPS15, EPS15L1, FKBP4, UBALD1, INTS12, EREG, CIB4, ATP5MG, CEMIP, TFE3, MMP12, ZNF226, SERPINA6, CX3CL1, ERCC2, YPEL5, ZBED8L, ZNF846, ATP13A3, IL1R2, DDN, EIF4EBP2, C16orf89, CIMIP1, KLK13,
RNF4, SLCO1B3, OIP5, KHSRP, TMEM205, TMEM105, DIPK1A, KLHL10, RORC, DPH6, POU4F2, STMND1, GALK1, MAT2A, KLHDC1, DHODH, C5orf34, KCNA6, ILF3, HTATIP2, PRKCE, SHC1, PLEKHN1, S100A13, NANOS3,
NEK4, PANX1, OR2B3, FBXO38, SPAG16, LHB, TMPRSS15, AMMECR1, PPP1R9B, PTGER3, ZER1, CMPK1, NPC2, PSTPIP2, PCBP1, AASDHPPT, CTR9, VEZT, NCDN, MAN2B2, ELP6, ZRANB1, DNAAF19, ZNF655, HTR4,
TAS2R13, RPL27A, TMEM150A, NECTIN2, GPLD1, PTGDS, MSTO1, PPP2CB, NUDT8, C11orf24, SLC29A1, CTBS, NCAM2, LPAR2, TIMM44, C4orf50, NRL, PDXDC1, EN1, PRR15L, ZNF565, INO80D, RSPH1, TPK1, RNF113A,
PEX12, EEF1AKMT3, TRAJ31, SPIN1, MTIF3, POLR3K, TMEM156, FOXL2NB, MCUR1, KRI1, ANAPC11, TNFSF14, MARCHF9, DLAT, SERPINB8, MAGEA10, FLNB, CNTN2, KCNJ5-AS1, RSF1, PPM1D, MKRN2, RALGPS1, HNRNPD, TRIM68,
EXOC3L4, FIS1, DHX15, QRFP, IDH3B, VIPR1, ATP9B, SELL, NIF3L1, PLSCR3, CCDC6, PPFIA2, TRIM17, CR2, AKTIP, ABI3BP, ZMAT1, CFAP92, MANSC1, SDR39U1, PALLD, H2AC20, EFCAB5, IGLC1, CLPTM1L,
PROSER3, ARSI, EFCAB14, LARP6, COL6A2, NOTCH1, STRAP, GOLGA8A, ZNF559, FMO2, EIF4EBP1, TCEAL7, DBN1, PRRX1, GPR3, SFI1, CCDC170, CAMK1G, NME7, ARMC1, LYNX1, MT1H, TMEM59, BCORL1, TM9SF1,
ZNF621, DDX54, PRMT9, WNT3, SGSH, SLC25A2, GNL1, FAM181A, CIMAP1B, FBXL6, NIPA1, ADGRL3, ARB2A, KLF16, CEP164, PLA2G4A, CCNL2, ZDHHC17, ZBED8, PARG, TP53AIP1, CIB2, EWSR1, SLC26A10P, YJEFN3,
TRIM25, HDGFL1, TEX10, WDR93, MTHFR, TMEM253, SLC15A2, OCLN, CLEC2B, DEFB121, NUP42, GPT2, SKAP1, NDST4, RNF5, ZNF410, TNNC1, TMEM87A, RNF144A, BMP4, CSF3R, OR4K5, CENPC, DDX23, NANOS1,
SLC11A2, KCNK10, ZNF341, TNFRSF17, ASPHD1, GDPGP1, TONSL, AOC3, EPOR, ERFE, KPNA5, LRRC70, SLC25A43, ANKDD1B, NOX5, LURAP1L, SMARCD1, ITGA9, HSPB2-C11orf52, MAP3K10, PLXNB3, WDR20, PPP6R1, PAIP2B, ADORA3,
SLC39A3, GPC2, NAT10, MTERF3, FIGNL2, RSPO4, CIZ1, SLC1A1, SDR16C5, MED9, FIG4, TUBGCP4, RPS11, KCND3, CCNJ, DHDDS, SP100, C1QTNF2, GTF3C5, SEMA3B, IL17F, MED17, LRMDA, USP36, BTBD18,
OSBPL5, AK5, AGO4, EXOSC8, PARP14, ITSN2, ZNF550, ECHDC1, CNIH2, TBX18, PIK3R1, DRD2, ZNF823, SSPOP, GPNMB, PDIA3, COL21A1, ZFAND2B, MKS1, SH3GLB1, SMIM20, ERCC1, PALB2, MC3R, INTS14,
ZNF814, CCDC40, C6orf163, TMEM114, EDN1, ACP1, ZNF688, SHMT1, PTPRO, HERC6, INHBC, KRTAP3-2, INHA, PRSS23, MROH8, SAMD4A, PYROXD1, TRMT9B, ZIC1, IGLJ4, SKP2, PTPRK, FAM218A, PRDX3, HTR6,
PSORS1C2, UBA52, APOBEC3D, NAGA, SMG9, TNFRSF10B, INPP5A, TIMM13, MPC2, ARSL, EPHB4, TBK1, CYB5R5, CSF1R, STX16, GRAMD4, COX7C, SLC17A3, ARGFX, PRSS51, MIR1915HG, TNFRSF13B, TIGAR, CHD5, SLC22A14,
VPS53, AGXT, CENPM, ITGA11, WNT5A, ZNF821, LRRC4B, CD276, WDR3, CCNB3, TNPO2, GUCD1, INSM2, KCNK15, NOCT, EBF4, CELSR3, PDYN, DENND2C, USP2, BEND4, YWHAE, SLC12A6, SPOCK3, HELLS,
SLC22A10, ZMYM4, ATP5PD, TWF2, RGPD2, ZNF613, CCDC179, SHPRH, SRGN, ARHGAP18, RSL24D1, CCDC9, PRR3, AGTR1, ASB18, POLD3, ZIC2, TTC19, PLSCR1, ARMCX6, ASCL1, ST3GAL6, SLC12A7, SCARB1, SLC16A8,
TCIRG1, PTGFRN, DNAJC2, BRCA2, NMT2, KCMF1, RPL41, POGK, SLC22A9, IFNLR1, FAM9B, BCL7C, NPHP4, H2BC17, MYO18B, UTP14A, ACSBG2, CCL3, C11orf68, KIF3A, METTL14, LDLRAD4, ARSD, ASIC1, TBXT,
PHF2, CP, GLOD5, GTF2A1L, PRDM15, NOP58, HSPA4L, ATF2, PRR15, PLEKHB2, TEX55, EPB41L4A, IGHG1, DOCK3, SPECC1L, GNA15, STXBP4, MGAM2, MAP7, SPON2, CCZ1B, CAPN3, ANKRD35, SRI, MTRFR,
MDN1, PDZD9, NLGN1, UBE4B, ATP5PF, ANAPC15, MRPS21, P2RX2, IGLV3-25, OR1L4, MED31, GPR20, CLEC10A, SMDT1, C17orf100, DSCAML1, B3GNT9, ARL14EPL, PSMA7, KATNAL1, ATF6, SAMSN1, PCDHGA1, ALPK1, THY1,
IGLV3-21, NEO1, IGLV11-55, DSTN, BAIAP3, FAM86C1P, RANGRF, CES4A, LCE5A, TRPS1, DAAM2, PARVA, WDR87, TBC1D32, C16orf86, FKBP11, GJE1, ADAMTS15, RWDD3, PDLIM7, TAS2R1, FAM151B, TYMP, MELK, KRTAP4-9,
GNG12, IGFBP1, TMEM92, CHST5, PCDH17, CCDC62, ZNF254, FFAR2, APOO, CDKN1B, GUF1, VAC14, TRBV20-1, MCEE, CDIPT, SACK1G, LGR6, EBF1, LRRC71, FBRSL1, DNAJC25, SEC22B, TRIM21, SOX1, ESYT2,
THNSL2, TCN1, DNAJC1, HLA-DPB1, RBPMS2, DNAH6, HIKESHI, INTS11, ZC3H11A, FGF19, KDM5A, IFITM2, CCDC116, TEX56P, APLP1, SETD6, PSME3IP1, C1QTNF9, SPRYD4, USP48, CILP2, ADORA2B, TSPAN2, SLC38A3, LRP1,
SMOC1, CCDC85B, IPO9, EBAG9, ISCA2, LETM1, CYP2J2, DNM1L, TRIM7, SH3BGRL, PCYT1B, LGR4, DNAJC7, OAF, CHIT1, NOVA1, CDKN2D, ANKHD1-EIF4EBP3, PSPC1, NPM2, LMNTD2, FBH1, ZCCHC12, PDE4DIP, TSSK6,
PVALB, ADAM28, CKB, PNKD, MYH11, VAT1, GPATCH8, REXO2, SLC7A14, CA3, CYP27C1, CCDC144A, ATF7, MTNR1A, SLCO5A1, IGFBP6, DAOA, AUP1, LAMC3, NDUFA8, SPP2, MYOM2, AQP8, TLCD2, MRGPRF,
CCDC146, ERGIC1, DTNBP1, MRRF, UBXN2B, SNRPE, RABGGTA, HHIPL1, RBP2, SLC9A6, SYNPR, FAM81A, TAF5L, CCDC154, NECAB1, KIAA0930, RPL6, ZNF726, CDK5, COL20A1, NUDCD3, RNF170, DNAJC13, BTBD19, PPP1R3F,
WASF3, MUS81, ZNF561, DYSF, ZNF571, RYR3, TXLNA, SPATA1, SACK1E, GYS1, SERPINE3, PSMA8, NUP160, ALX1, DDIAS, UEVLD, DHRS7C, PSTPIP1, CNOT1, SPICE1, COL27A1, ZDHHC9, CCDC177, RAB33A, ASB15,
MTERF1, ZNF321P, FBXO22, FBXO45, MMP2, AGTRAP, CKM, ZNF432, CRHR1, DAPL1, TMED1, VPS36, N4BP2L2, GPN3, KCNJ9, IGKV1D-43, GRXCR2, METAP1D, ZSWIM7, TGM5, WDR41, CAPZA2, IGLJ1, NLRP6, P2RY1,
TMEM132D, MIF, NEK6, PCYOX1, VPREB1, VRTN, COX7A1, VHL, MPV17L, SOD2, SLC1A6, SAT1, ANKRD44, ATF7IP2, NKX6-2, MIDN, STX18, KLRF1, SERPINA3, MSN, IQCF5, SYPL1, LRRC69, PABIR2, RPL13A,
CD33, GCAT, TIMM23B, CSNK1A1, IGHD6-13, ADGRA2, PDE4D, HAMP, KAZALD1, ARIH2, STAT3, DNAJB11, ZNF622, C1orf210, RASSF8, GNPNAT1, CAMLG, WNT6, WFDC10B, FOXO6, ITGA5, SPTBN4, SUDS3, AOPEP, OVCH2,
DPP4, ZNF433, TMEM14B, CERKL, MOGAT2, APH1B, MVP, SEC24C, OTX2, MAD2L1BP, CENPL, CATSPERB, HSPE1-MOB4, PIK3R3, SURF6, MBD2, EFNA4, HCLS1, MRPS5, SHOX2, RNF19A, PAICS, STX11, RAP1B, C17orf107,
MPP7, TNRC18, CYTH2, CLEC4A, SRXN1, GATA6, UBN2, IPO13, B3GNT4, ZNF419, VAV3, CMTR2, IFT172, CHCT1, EPB42, PRDM13, KIR3DX1, TRAJ38, DSN1, H1-1, TRAJ57, GPBP1, STYXL1, METTL6, NTM,
YEATS4, ABHD13, ATP5MC3, ZDHHC12, MEGF9, RASEF, FANCE, ZNF772, ACKR1, AFF1, ZNF583, ZFAND4, ITGB1BP1, CDK5R1, SPATA3, SEPTIN10, HMOX1, FLRT2, PERP, MYMK, CXCL11, CCT6A, PLEKHG2, MNT, SPIRE1,
CEACAM3, NUDT4B, OR4D5, LYPLAL1, SEPTIN9, ANXA7, TENM3, ZNF80, APOOL, CLASP1, MS4A18, RBX1, WDR72, HAGHL, OTUD7A, SRSF11, AKAP13, SEMA4B, H2BC5, UPK3BL1, PRRC1, PCDHGA8, CFLAR, ZNF85, GLOD4,
PITRM1, RRM1, LSMEM1, EDEM3, ENOX1, POC1B-GALNT4, MYO9B, CCDC174, DYNC1I2, DMGDH, PRODH2, SCGB2A2, NMD3, MYO1B, TMED8, HP, ANOS1, ZNF227, FOXP4, AIFM2, GON7, NRP2, DNAJC6, MYO1A, LGSN,
PRMT7, RPUSD1, ARL8A, SEPHS1, TAS2R10, TMEM62, PCDHB14, PIR, DNAJB7, HPS6, GNB1L, DIO1, NGEF, SLC2A6, CDH6, NBPF15, HRG, HNRNPUL2, PADI6, CALY, FAM227B, NARS2, DMTN, SATB2, FBXL13,
RPA3, SOX14, KRTAP4-6, ATF4, PDE6C, JMY, GAS6, TNR, RNASEK, SLC6A9, DNAH12, TAS2R14, ILDR1, UBE2Z, CCDC71L, SLCO1C1, GEMIN6, HBB, ELOVL2, SLC25A3, ACTL6A, TCL1A, TCF15, LGI4, MRGBP,
P2RX6, DOCK6, CCNJL, ALDH4A1, CERS5, MYBL1, TJAP1, CPPED1, SLC25A15, EBLN2, GATA4, CYP2R1, PTDSS2, HSPB9, IGHJ2, RPS13, ABCA5, FANCD2, TRABD2A, EBLN1, CAMTA2, AADACL2, UTP4, EXOSC4, C2orf72,
YIF1B, NFYA, PPP5C, GABRB2, NUDCD1, ORMDL3, ALDH1A3, GAPT, TUBB6, TDP2, TNC, ADGRB2, TSPAN3, WASF1, GGACT, MTCP1, MCRS1, CHD3, PDE3A, CASD1, CRTC3, ERLIN2, ERMARD, CYREN, OR2AP1,
CCDC110, SNX12, CIAO1, DDX56, BDH2, CA5B, RFFL, TSSC4, AP3S2, SLC17A7, CRHBP, SALL3, CNGA4, RPS16, ELAVL1, ELMO3, METTL18, GLE1, C1orf52, TRAJ23, RAB38, LINC03041, CDK13, MAPK3, TMED9,
HSD3B2, TMED5, AK6, MOSPD3, KCNG2, ARL4A, ZNF267, SACK1B, ARMCX3, SLC9A1, IGLV5-37, TRAV40, GSE1, DNAJC14, CSDE1, ARFGEF3, CBLC, SEPSECS, SPEM1, CD1D, TNFRSF11A, LPIN2, TMEM184A, CEACAM8, SULT4A1,
TTC4, AR, ACAT1, H1-4, POC1B, TMPRSS3, AP1G1, APC2, PEAK3, HACL1, CLN6, MAFF, MRS2, FZD8, TSKU, GTSF1L, HAUS6, EXD2, MGME1, CCDC57, MS4A3, PRRC2C, PIWIL4, COQ10B, NAB2,
CFI, TBX6, VPS37D, FADS3, HEPH, NMUR1, TTLL12, GM2A, IL32, REP15, EFCAB10, MOB3A, BMPER, IDH3G, MSGN1, ZNF766, APOL4, RAP2A, ZNF507, R3HDM2, IRF2, CARS2, CARNMT1, LIX1L, CHCHD3,
ZNF322, NYAP1, PEPD, GSR, PGAP1, CDC42SE1, ZSCAN26, MAP6D1, RAB12, RAB40B, PTS, LIPA, TAGLN, CYCS, RTP3, CNKSR1, SYT13, CRLF2, SLC4A1, ADGRB3, ZNF735, CDC25C, C5AR2, NCKAP1L, CENPBD1P,
ATP6V0E1, ALDOC, LTC4S, SUMO3, QSOX2, SLC25A37, ANGPTL4, HMG20A, ZNF586, MFHAS1, ABL1, INO80E, HTD2, MGAT1, NAIF1, SLC1A4, DDAH2, WIZ, KICS2, GTF2IRD1, TAS2R39, PSEN1, TMEM65, P4HTM, SEMA3A,
ITPR3, ITGAM, RAD51AP1, INPP4A, TTLL8, KIF1C, PAPOLG, HKDC1, MOGS, FIRRM, MIGA2, PARS2, CRB3, PRRC2B, SEMA6A, TLR1, BAZ2A, CALCOCO2, CYP3A7, EXOSC6, TBX20, APRT, BMP6, MUC2, RWDD1,
CGB7, ANKRD62, FYCO1, GNA14, RAN, GHRL, MYH7B, OR14C36, CXorf38, ERV3-1, SLC17A2, FAM53B, ARHGAP29, TMED7, NIPAL2, PEX16, NUP188, GAB1, ATP5MC2, ALDH3A2, CRIPT, SCRN1, TNFSF4, IGLV3-12, OTP,
IGLV7-43, WDR81, PRDM1, FAM78B, CADM2, ANKRD13C, LRRTM4, TSNAX, ANO9, JPH2, LRCOL1, THOC6, TSPAN33, PRR34, OVOL2, ADGRV1, STEAP2, NATD1, POLG, RERGL, MS4A8, MTTP, PRR27, ZNF451, PDF,
ZNF654, PBXIP1, AP1G2, TNXB, TM9SF3, DUSP8, ELAPOR1, SHANK1, PRKCH, UGT1A6, CALR, GNG2, STX19, MNDA, UTP23, MED16, GORASP1, STRBP, FOSL2, DNAL4, GRIN3A, XRCC2, PMVK, LRSAM1, C5AR1,
PORCN, LDAF1, HNF4A, CCDC63, BUD31, SRPRB, TOM1, PSMB7, ABCC3, GREB1L, TOP1, AGTPBP1, RAB1B, STK33, SLC35D1, SMPD3, MAGEA11, JARID2, CEP350, DACH1, VAT1L, SARS1, ODF2, HADHA, ZNF713,
CRYAB, FSIP2, TMEM187, AHNAK, IAPP, TRIM67, FEV, CTSE, TIMM21, C12orf42, CLCC1, OPRM1, ZNF211, C6orf58, JOSD2, TPBGL, MVB12B, GATC, ZSWIM6, TRAP1, TMEM53, LGALS8, HMX2, REELD1, TXNL1
